Organism: Sus scrofa
Source: miEAA, miRBase Chromosomes mature

microRNAs (1):
ssc-miR-339

microRNA set: Chromosome UScaf3389
